# Aicardi Goutieres Syndrome

Organism: Homo sapiens
Source: Enrichr library GeDiPNet 2023
Set type: genes associated with a disease
Resource: http://gedipnet.bicnirrh.res.in/

Genes (10):
ADAR, ATRIP, HOOK2, IFIH1, RNASEH2A, RNASEH2B, RNASEH2C, SAMHD1, TREX1, USP18
